microRNA set: GO0043032 positive regulation of macrophage activation
Species: Homo sapiens
Database: miEAA, miRWalk GO mature

microRNAs (31):
hsa-miR-218-5p, hsa-miR-331-3p, hsa-let-7b-5p, hsa-let-7f-5p, hsa-miR-98-5p, hsa-let-7d-5p, hsa-let-7a-5p, hsa-miR-744-5p, hsa-miR-1-3p, hsa-let-7i-5p, hsa-miR-26b-5p, hsa-miR-18a-5p, hsa-miR-24-3p, hsa-miR-17-5p, hsa-miR-125b-5p, hsa-miR-335-5p, hsa-miR-30a-3p, hsa-miR-324-5p, hsa-miR-155-5p, hsa-miR-132-3p, hsa-miR-197-3p, hsa-let-7g-5p, hsa-miR-20a-5p, hsa-miR-30a-5p, hsa-miR-16-5p,
hsa-miR-214-3p, hsa-miR-22-3p, hsa-miR-19a-3p, hsa-miR-186-5p, hsa-miR-92a-3p, hsa-miR-21-5p
